Disease: severe congenital encephalopathy due to MECP2 mutation
Species: Rattus norvegicus
Database: Alliance of Genome Resources disease annotations
Description: A brain disease characterized by severe neonatal encephalopathy, developmental delay, and microcephaly that has material basis in hemizygous mutation in the MECP2 gene on chromosome Xq28.
Identifier: DOID:0111932
Synonyms: MECP2-related severe neonatal encephalopathy; neonatal severe encephalopathy; neonatal severe encephalopathy due to MECP2 mutation; neonatal severe encephalopathy due to MECP2 mutations; severe neonatal-onset encephalopathy with microcephaly
Parent terms: is a X-linked recessive disease; is a physical disorder; is a X-Linked Intellectual Developmental Disorders
Evidence codes: IEA electronic annotation

Associated genes (1):
- Mecp2 (methyl CpG binding protein 2): implicated via orthology, IEA based on MECP2 (Hsa)
